nuclear pore organization
Candida albicans SC5314, Gene Ontology annotations

A process that is carried out at the cellular level which results in the assembly, arrangement of constituent parts, or disassembly of the nuclear pore.

Identifier: GO:0006999
Synonyms: nuclear pore organisation
Parent terms: is a nucleus organization; is a protein-containing complex organization
Aspect: biological process
Evidence codes: IBA biological aspect of ancestor

Genes annotated directly: involved in, IBA (5):
- POM152 (Pom152p)
- CAALFM_CR02610CA (FG-nucleoporin)
- CAALFM_C600560WA (uncharacterized protein)
- CAALFM_C403850WA (FG-nucleoporin)
- CAALFM_CR00230WA (uncharacterized protein)
